Organism: Sus scrofa
Source: Gene Ontology annotations
Aspect: molecular function
Evidence codes: IEA electronic annotation

Genes annotated directly (1):
- ETF1: enables, IEA

Further genes annotated to more specific terms (6):
- MTRF1
- MTRF1L
- MRPL58 (mitochondrial ribosomal protein L58)
- GSPT1 (G1 to S phase transition 1)
- GSPT2 (G1 to S phase transition 2)
- MTRFR

GO term: translation termination factor activity
Functions in the termination of translation.
Identifier: GO:0008079
Parent terms: is a translation factor activity
Child terms with annotated genes: translation release factor activity (7)
